# TP53 Signaling in Hepatocellular Carcinoma

Organism: Homo sapiens
Source: Enrichr library Elsevier Pathway Collection
Set type: genes taking part in a curated pathway
Resource: http://www.transgene.ru/disease-pathways/

Genes (19):
CASP3 RB1 CYCS CCND3 E2F1 TP53 CDKN1A APAF1 CDKN1B CCND2 CCND1 CCNE1 CCNA1 CDK4 CDK2 CDKN2A BAX CDK6 CASP9
